Organism: Homo sapiens
Source: miEAA, NPInter mature

microRNAs (56):
hsa-miR-520d-3p, hsa-miR-195-3p, hsa-miR-4782-3p, hsa-miR-548b-3p, hsa-miR-513b-5p, hsa-miR-544a, hsa-miR-26a-1-3p, hsa-miR-942-5p, hsa-miR-497-3p, hsa-miR-623, hsa-miR-6838-5p, hsa-miR-3140-3p, hsa-miR-875-3p, hsa-miR-124-3p, hsa-miR-146a-3p, hsa-miR-15b-3p, hsa-miR-2053, hsa-miR-664a-3p, hsa-miR-559, hsa-miR-542-3p, hsa-miR-100-3p, hsa-miR-483-3p, hsa-miR-4263, hsa-miR-204-5p, hsa-miR-126-3p,
hsa-miR-3148, hsa-miR-6766-3p, hsa-miR-548d-3p, hsa-miR-101-3p, hsa-miR-576-3p, hsa-miR-26a-2-3p, hsa-miR-204-3p, hsa-miR-424-3p, hsa-miR-511-5p, hsa-miR-548m, hsa-miR-499a-3p, hsa-miR-150-3p, hsa-miR-548v, hsa-miR-377-3p, hsa-miR-335-3p, hsa-miR-16-1-3p, hsa-miR-219a-1-3p, hsa-miR-944, hsa-miR-383-5p, hsa-miR-568, hsa-miR-524-3p, hsa-miR-561-3p, hsa-miR-596, hsa-miR-3147, hsa-miR-605-5p,
hsa-miR-188-3p, hsa-miR-505-3p, hsa-miR-548l, hsa-miR-211-5p, hsa-miR-33a-3p, hsa-miR-15a-3p

microRNA set: USP14
